nicotine
Homo sapiens, DrugCentral

Targets (20):
- CHRNA1 (cholinergic receptor nicotinic alpha 1 subunit): pKi 5.83; ion channel
- CHRNA2 (cholinergic receptor nicotinic alpha 2 subunit): pKi 7.15; ion channel
- CHRNA3 (cholinergic receptor nicotinic alpha 3 subunit): pKi 5.95; ion channel
- CHRNA4 (cholinergic receptor nicotinic alpha 4 subunit): agonist; mechanism of action; pKi 8.56; ion channel
- CHRNA6 (cholinergic receptor nicotinic alpha 6 subunit): pIC50 7.07; ion channel
- CHRNA7 (cholinergic receptor nicotinic alpha 7 subunit): pKi 5.39; ion channel
- CHRNB1 (cholinergic receptor nicotinic beta 1 subunit): pKi 5.83; ion channel
- CHRNB2 (cholinergic receptor nicotinic beta 2 subunit): pKi 8.26; ion channel
- CHRNB3 (cholinergic receptor nicotinic beta 3 subunit): pIC50 7.07; ion channel
- CHRNB4 (cholinergic receptor nicotinic beta 4 subunit): pKi 7.15; ion channel
- CHRND (cholinergic receptor nicotinic delta subunit): pKi 5.83; ion channel
- CHRNG (cholinergic receptor nicotinic gamma subunit): pKi 5.83; ion channel
- CYP2A6 (cytochrome P450 family 2 subfamily A member 6): pIC50 5.356; enzyme
- HTR3A (5-hydroxytryptamine receptor 3A): pKi 4.15; ion channel
- HTR3B (5-hydroxytryptamine receptor 3B): pKi 4.15; ion channel
- HTR3C (5-hydroxytryptamine receptor 3C): pKi 4.15; ion channel
- HTR3D (5-hydroxytryptamine receptor 3D): pKi 4.15; ion channel
- HTR3E (5-hydroxytryptamine receptor 3E): pKi 4.15; ion channel
- KCND3 (potassium voltage-gated channel subfamily D member 3): pIC50 7.4; ion channel
- TRPA1 (transient receptor potential cation channel subfamily A member 1): activator; pEC50 4.8; ion channel
